cataract 11 multiple types
Xenopus laevis, Alliance of Genome Resources disease annotations

A cataract that has material basis in heterozygous mutation in the PITX3 gene on chromosome 10q24.

Identifier: DOID:0110249
Synonyms: CPP4; CTPP4; CTRCT11; posterior polar cataract 11; posterior polar cataract 11 with microphthalmia and neurodevelopmental abnormalities; posterior polar cataract 4
Parent terms: is a autosomal dominant disease; is a autosomal recessive disease; is a cataract
Evidence codes: IEA electronic annotation

Associated genes (2):
- pitx3.S (paired like homeodomain 3 S homeolog): implicated via orthology, IEA based on PITX3 (Hsa)
- pitx3.L (paired like homeodomain 3 L homeolog): implicated via orthology, IEA based on PITX3 (Hsa)
